Organism: Mus musculus (genes given as human orthologs)
Source: Harmonizome dataset Allen Brain Atlas Adult Mouse Brain Tissue Gene Expression Profiles
Set type: tissue
Association: gene-tissue associations by differential expression of gene across tissues
Measurement: gene expression by in situ hybridization

High expression (641):
GGA2, GLI2, CD3D, C6orf163, DSG4, DYNLT5, IFNB1, LOXL2, GALNT5, LGALS2, GLIPR2, P2RY1, CEP152, RHOC, LOC101929327, OAS2, NANOS1, CORIN, BRF2, GPR4, MOSPD2, BANF2, DENND2C, OR4K5, SLC15A5,
APOBEC4, MEFV, NEB, CES3, TMEM8B, RBM27, INPP4B, ZCCHC3, SPTY2D1, DDIAS, ESR2, MARCO, IL18RAP, MRPL41, HIP1R, TERF2, MTTP, NAGS, ZNF579, MMP1, RRAD, RREB1, MTM1, EED, TSHR,
DPYS, TLR9, CLDN18, SPATA22, FAM221B, G2E3, KCNK15, KLHL14, PCDHB3, CRYBB3, TSGA13, CLDN19, HENMT1, HIRA, ZNF341, SHC1, COL2A1, BRDT, AQP2, PLGRKT, C20orf173, AWAT2, SLIRP, TLN2, MICAL2,
CACNA1G, DDAH1, OR9Q1, UROS, LMNTD2, SLC26A1, FBXO36, SYT6, KLF6, OGG1, STX11, ADGRG6, AKR1C4, NANOS3, TGFB1, BCCIP, STARD10, HSD17B14, TRPM6, OR52J3, TMEM258, CRELD1, TNFSF13, ANAPC7, CDCA4,
MRGPRD, MGAT5B, MRPS28, ZAP70, XRRA1, RNF220, TOGARAM2, FIGN, TRIT1, RTP4, KLK7, REPS2, PHLPP1, EGR4, SH3BGRL, GREB1, GPR22, CDK18, TRPM5, YBEY, SLC5A9, NEIL2, TROAP, PLA2G3, FHDC1,
ADPRHL1, PPAN, FLNB, PAXX, CRYL1, CPB1, AKR1E2, GHRL, USF3, PHKA2, COLEC11, PAPPA2, PYY, COL25A1, PPARGC1A, SCARB1, DCLRE1A, IKZF2, IBA57, OFD1, OSR2, ZNF689, SRSF9, FAM227B, VGLL1,
DSG3, PRKCH, HS1BP3, REG4, TAOK2, TRIM17, SYCP3, IAH1, MTA2, LAMP2, MYRFL, MCUB, CRLS1, RUFY2, NUDT7, GPX1, BMAL1, CTPS1, FRYL, PUS7L, PAX1, MSL1, PEAK1, CLPP, STARD6,
UQCC6, OR4E2, LRTM2, CBX4, NAT8, RAPSN, SNAPC2, NDOR1, HNRNPH3, IQCE, VANGL1, L1CAM, ITGA2, SELP, DNAI2, TBXT, PROX1, NFATC1, GNGT1, GABRB2, LEF1, POSTN, LTN1, SAMD5, WDR45,
C1QTNF6, NECAB1, ENDOU, PIK3C2A, TEKT5, SNRNP35, DYNLT2B, BLTP3B, CCDC146, OPLAH, GNB3, BRD1, LMOD2, CFAP95, CACNA1B, YIPF7, SMAD2, RUNX2, TFEB, ZC2HC1B, BRME1, WTAP, SPOUT1, SARS1, RAB3C,
SLC45A2, OTOA, ZMAT4, SH3KBP1, OSMR, PARD6B, TAGAP, AMT, NPB, DRD3, C1QTNF7, S1PR3, RGMB, CCDC136, UGT2B17, FOXM1, FAR2, NPL, LOC100506944, CCDC175, TMEM215, PHF20, SLC2A13, CR2, TMEM131,
HRH3, CLN6, COL22A1, LANCL3, KCNJ12, CFAP161, RBFOX1, ATOSB, GSS, FGF17, SMIM20, TM9SF1, EEIG1, LYRM4, TSSK4, TDRD7, SGCG, CNTN3, SLC35F1, STUM, CRB1, UPK3BL1, DUS4L, CAVIN4, ANKRD2,
TMEM179B, POPDC1, ANKRD22, HYCC2, RBM20, IGSF9B, LYPD8, CCDC134, TNNT1, SERPINB2, SP2, TRIOBP, RAD50, GBX2, LY6G6C, PHF13, TLCD2, PLCD3, SLC38A11, PRKG2, PANK1, TAS1R1, SUV39H2, FMO2, ITGAE,
XIRP2, SH2D4B, NEUROD4, TSG101, HSBP1, OR4C45, ID4, POLB, ANKRD17, KAT14, ADRA2B, MEIG1, TEKTL1, CERS4, SIGLECL1, DOCK6, PPP1R9B, FCMR, SPEM2, CFDP1, TNFSF14, STOX1, PHF5A, AUNIP, ZHX3,
TNFRSF10A, PEX7, TMOD2, MB21D2, CHST10, SLC43A3, SLC29A2, TAF1, PIK3CB, ATP10A, IRF8, DOCK2, ZBTB1, FCRL5, MAGOHB, DRC4, GALR3, ZNF707, PTPN3, CDHR5, A1BG, GGA1, GLYAT, PRKCD, ZNF777,
SAYSD1, CD53, NKAIN2, WRAP73, TEX47, CPSF6, STAM, EIF1AY, SLC25A45, PPP4R4, PCDH8, SOX17, EPB41L4B, MMGT1, ZBTB7B, CWH43, PRSS45P, CYP17A1, SCML4, MICAL3, SEC22A, RTL6, PRKACB, UQCC2, POLR3B,
TGDS, VCL, MRGBP, KCNK16, LRRC20, ZFHX3, CACNG4, TOX3, SH3GL3, SNUPN, ANKRD27, ST6GALNAC1, CHRNA4, ZC3H12D, ATXN7L3B, USP15, PLXNB3, KLHL38, PLEKHG1, CENPK, TM7SF3, CLEC7A, TRAPPC14, OTOS, UMODL1,
CALB1, PTPN4, EML1, CLMN, RASL11A, SESN2, ZNF423, SCIN, FBXO48, OPRM1, TMEM69, UBL4B, PAK1IP1, CDX1, GSTO1, LIN52, GPR153, CRYBG1, SIX3, LTA4H, HMMR, PLPP4, PLIN4, AP2M1, PFAS,
ARMCX6, RERG, ALDH1B1, SEPTIN10, CPLANE2, TAF12, HUS1B, TTC14, PMVK, SLC29A1, RAPGEF3, CALR, CAMK2D, SYPL2, AMOTL1, GART, GAST, ZBTB21, PROM2, ADGRL3, EBI3, LIMK1, SPESP1, TOM1, LY75,
TMEM168, MARS2, MIEF2, WDR38, IL10, MSLN, GRID2IP, GDPD2, DYNC1H1, LBH, GJC1, TJP1, AVPI1, RSBN1L, ABHD12B, ASGR2, NR2C1, SLC23A2, RD3, EEPD1, SACK1B, SYCE1, CDC42SE1, UNC5D, SCAI,
GTF2IRD1, ST18, NSF, CCDC61, CDC25B, TSKU, USHBP1, ZDHHC12, GPR55, KCNC2, GDPD5, UNC45B, DNAJC4, XDH, PDZRN4, COASY, FCAMR, UTP14C, CACNA1C, CORT, TSGA10, TIMP3, RNF145, INPP5A, ZNF407,
PCSK2, PPP1R37, TAS2R13, MDFI, IGSF10, MYO5C, MEF2A, TYSND1, NANOS2, C9orf40, RBM45, RAMP3, RIC8A, SLC30A5, MORN1, MTX2, GALNTL6, GLT6D1, PPWD1, TGM5, MESP1, CDK5RAP3, PHC3, SLC6A7, C10orf53,
ITGA8, CYBB, SNX31, MIER2, CNGB3, PPP1R26, WDR41, KCNK18, ARK2C, ITGAL, DYNC1LI1, NPBWR1, AGRN, SETDB1, UCN3, RPAP1, S100A13, ZFR2, KCNN3, MAP3K8, RASSF6, TSPAN4, A4GALT, TDRD1, CYBA,
ESYT2, TRPS1, LSM14B, SHISAL1, SEMA4D, MRPS7, ITSN1, RAB37, ARVCF, ALX4, GPC1, TMEM150A, MED16, OR4C3, PALM2AKAP2, HOXC6, MORN4, HSD17B1, MORN2, GPR12, TNFSF18, DUSP4, CTNS, CTNND1, CSRP2,
BMPER, ASPM, SCN5A, METTL8, ZNF35, ZNF267, RGS16, CTNNB1, B3GNT1, TIMM10, OR5A1, P4HA2, EDN3, CLK1, ERO1B, FGF16, GRK5, CCDC6, HS6ST1, BCL7C, SYNGR2, OXR1, BEX1, NR0B1, MUSK,
GADL1, CREG1, PROM1, SLC22A15, CFAP77, CPXCR1, CCL25, RBBP9, GGCX, CFAP107, HDX, MMP12, RNF180, MAOB, POLR1G, SHC3, EIF4E2, CNTN4, TOP3A, ANGPT4, STK11, KPLCE, CTC1, LARS2, TMEM236,
CHCHD3, ADAMTSL1, ZNF91, SART1, DNAH1, MAOA, AMN, RBM12, MAPKAPK5, GPAT2, ENOX1, PCDHGC3, BMAL2, ELF1, DCLRE1B, CENPU

Low expression (499):
YAE1 C11orf86 TAAR6 BCL9L FUNDC1 TMPRSS6 MMS22L LYZL4 RASL11B NFIB PANX3 ABLIM2 GNPDA1 LGSN YPEL5 VARS2 NNMT TMEM221 STARD13 PLA2G4B SKI CD177 BLOC1S3 DCAF4 CLEC16A
GCGR TRAPPC4 MELK PIGG LZTFL1 SMAD3 SI CATSPER1 GFM2 CNTF RNF19B APLNR GZMA VAMP7 VAV2 SCFD2 SHC4 NIFK LMAN2 FREM1 DENND3 MAN1C1 GLE1 TPP1 NEDD1
IPO11 POFUT4 PHF6 C11orf65 SLC26A6 RAB34 NAA60 TFRC RTP2 CSNK2B TAX1BP1 IQCK PRKCI ACADVL ANKLE1 CLEC12B PINX1 BEST2 PWP1 STIL SEPTIN6 ZNF14 ACER1 CHST15 PADI3
CMTM3 SLC7A14 GUCA1B TRAF3IP3 CD96 SMG6 TRAPPC2 CCDC63 LUM UGT2A3 LRRC39 BMPR1A SLC25A46 FBXW5 SNX5 C8B CDKN2AIP PRMT2IP SLC39A6 BUB1 RNF167 SLC35F6 UBE2V1 INVS RHOH
BDKRB1 GPR18 NKAP MCM3AP ADAT2 DCAF17 WDTC1 LAMTOR1 F2RL3 ADGRA3 WNT7A DNAJB12 PIK3R1 LRRC8E CEP192 PLAC8L1 RYR2 PLPPR1 MUC13 ARL5A EMP2 JMJD4 XRCC2 ZMYM1 RPS7
CKAP2L KRT4 TMEM231 FOXRED2 ENDOV HMOX2 PELI2 NFYB PGGT1B ATP6V0D2 DLGAP2 BRD8 VNN1 PIGC HSPA14 DENND4C FAM78A HSPB6 ITFG1 ZNF770 RBPMS SLA G6PC1 MCRIP2 ABCB6
TMEM101 LOC100129361 GORASP1 PIPOX STARD8 ALG1 PTGER3 KIFC1 MCM2 ATP2C2 CPN2 NUP155 TLR6 FEM1A BRICD5 PDPN BRD3 TMT1B IPMK PDIA3 CDH9 CAMK2G SCNN1B DENND5B HMGCL
TTC24 SDHAF3 B4GALT6 KCNC4 DDX59 ULK1 AGTR1 FIRRM KDM8 CYB5R1 FAIM GSE1 ZNF22 HAT1 ATP10B ZC3HAV1L RHOD MRPL24 DENND6A CSNK1G3 SPRED2 TMEM60 KRTAP13-2 TCHHL1 KLB
HTRA1 ELMOD1 TAF2 TMEM135 C1GALT1 FRMD6 CACYBP GPR157 CDCA5 KPNA1 CDK2AP1 VMP1 RBCK1 NUFIP1 MIB1 RHOQ BCL2L10 SCRG1 SOAT2 DHX38 CMTM7 UBE2D2 BMP8A GPR85 ASB12
GTF2E1 PAQR3 PDZK1 PCLAF EFHD1 WDFY2 NAA20 CASTOR1 CSTF2T CHRNA7 GPN2 C5orf47 BCAS2 ZNF362 WDR27 VPS26C NPTX1 VGLL4 PAN3 TSC22D2 TIMD4 GNAZ DND1 PXK MAB21L3
TMEM9B RASL12 SELENOO ZG16 KRT25 CCDC39 GNMT OR6B1 RSF1 TAF4B PRCP PTAFR IKZF5 CREB3L3 IL25 GPR149 EIF1AD SLC4A7 ULBP1 RBMX CCN5 SH3TC1 ACTR3 NR2C2AP CYP39A1
MUCL3 IHH STAC2 PABPC1 CCR8 NADK KLRG2 TTBK1 MRPL44 PGGHG APOL2 TFAP2A LIME1 SYN3 RNF185 CCDC73 VAMP8 SOCS4 SLAMF6 SLC7A6OS ESM1 FRAT2 CDKN2B MIDEAS ASPH
MANBAL RNASEH2A NSMCE1 ZNF438 LRRN4CL KLHL27 TRIM72 MAPRE1 FUT2 RNF144A AIMP2 NRAS BMPR1B BLZF1 PATL1 COPB2 NTNG2 LIPI ACO2 C5orf63 AGFG2 CENPQ GOLPH3L GRIN1 TRDN
LRRN4 C8orf58 IDE PFKFB4 PFDN1 RAB4B OOSP2 COL4A6 OR1M1 NCAM2 C18orf54 TSSC4 RAB2B MINPP1 LRRC55 FZD9 ZNF354A DHRS7 FST SLC12A6 PCK1 OTUB2 USB1 KRT82 COX16
SDCBP2 EYA2 PLA2R1 SELENOV ZNF382 DEPDC1 HOXC13 AKT1S1 LRRC56 CHCHD1 NFYA E2F3 ADIPOR1 GALNT11 BARX1 NEIL3 GADD45A ZNF384 B3GNT3 CD164 TST NCAPH2 ST3GAL3 BCAT2 SEL1L
NEK9 FASLG C5AR1 MCEE TMEM218 MSRB2 TADA1 LAS1L SELENOK ADTRP PSMB3 KLHL31 OXGR1 SLC31A2 PLA2G4A TMEM225 TRAPPC2L WASHC5 TLE3 STAP2 DNPEP MFSD6 PPP1R7 ATP6V1B2 IFNA4
ARRDC2 AARD MTRES1 ZFAND4 ADGRL2 TMEM147 APOA4 SMARCA4 SP110 GOLPH3 GRXCR2 SLC25A36 HTR3B ACY3 MEX3C ERBB2 SLC7A2 B4GALT2 MRPS35 UQCRQ REEP6 RBMX2 SLC39A4 SLC25A20 STX1B
TOR1A QPCT GBP5 KLHL42 PABPN1L FOXO4 OSR1 PLA2G2E SLCO4A1 IGFBP1 CYP27B1 SH2D4A CSNK1G2 DMGDH REX1BD FILIP1L CCDC66 PSPH NAA10 JAK2 NUTF2 KATNIP HORMAD2 CD4 MMP21
DNAJC19 C2orf80 POLR3G CLDND1 SDR42E1 SLC38A9 SRGAP3 DHX34 SLC28A2 NOM1 DNA2 UPK1B APOB LIPN SRP54 POP5 MZB1 KCNE2 ABHD16B ANKRD33B SLC45A3 TECRL YES1 TBC1D9 CLRN1
DPYD MGAT3 MND1 TUBD1 SLC19A2 SLC27A2 MRPL55 ARL1 PRMT9 INSM2 MS4A6A MTPAP TMEM205 TICAM2 INTS7 NTN1 OMG ABRAXAS1 ARL5B TNNI3K PPIB NFKBID ERP29 CCDC157

Gene list: Anteromedial nucleus, ventral part
